# CDK4-CCND3

Organism: Homo sapiens
Source: PTMsigDB
Category: kinase substrate sites from in vitro kinase-to-phosphosite screens

Substrates and sites (4):
- ENO1 (enolase 1): S272
- JPT2 (Jupiter microtubule associated homolog 2): S97
- CCND3 (cyclin D3): S279; S282; T283
- HSPD1 (heat shock protein family D (Hsp60) member 1): S70
